# Xanthinuria type I

Organism: Homo sapiens
Source: Orphanet rare diseases and associated genes

Type I xanthinuria, a type of classical xanthinuria, is a rare autosomal recessive disorder of purine metabolism characterized by the isolated deficiency of xanthine dehydrogenase, causing hyperxanthinemia with low or absent uric acid and xanthinuria, leading to urolithiasis, hematuria, renal colic and urinary tract infections, while some patients are asymptomatic and others suffer from kidney failure. Less common manifestations include arthropathy, myopathy and duodenal ulcer.

Associated genes (1):
- XDH (xanthine dehydrogenase): disease-causing germline mutation(s), PMID:9153281

Identifier: ORPHA:93601
Parent terms: is a Hereditary xanthinuria
